Organism: Homo sapiens
Source: Harmonizome dataset GeneRIF Biological Term Annotations
Set type: biological term
Association: gene-biological term associations from literature-supported statements describing functions of genes
Measurement: association by literature curation

Genes (23):
- COLGALT1 (collagen beta(1-O)galactosyltransferase 1)
- COL4A5 (collagen type IV alpha 5 chain)
- SFTPD (surfactant protein D)
- CHGA (chromogranin A)
- COL12A1 (collagen type XII alpha 1 chain)
- SFTPA1 (surfactant protein A1)
- COL14A1 (collagen type XIV alpha 1 chain)
- COL2A1 (collagen type II alpha 1 chain)
- LYZ (lysozyme)
- CCN2 (cellular communication network factor 2)
- LAIR1 (leukocyte associated immunoglobulin like receptor 1)
- SCG2 (secretogranin II)
- CHGB (chromogranin B)
- COMP (cartilage oligomeric matrix protein)
- CTSK (cathepsin K)
- ADIPOQ (adiponectin, C1Q and collagen domain containing)
- MMP2 (matrix metallopeptidase 2)
- GP6 (glycoprotein VI platelet)
- COL25A1 (collagen type XXV alpha 1 chain)
- FAP (fibroblast activation protein alpha)
- COL28A1 (collagen type XXVIII alpha 1 chain)
- MMP9 (matrix metallopeptidase 9)
- MBL2 (mannose binding lectin 2)

Set: collagenous
